TEN1 (Homo sapiens): relations recorded in curated interaction databases

TEN1 interacts with BAG6 (IntAct) [PMID 32814053]; CASP6 (IntAct) [PMID 32814053]; CTC1 (IntAct/DIP/BioGRID) [PMID 19854130, 22763445, 28514442, 33961781]; FGFR3 (IntAct) [PMID 32814053]; GRIN2C (IntAct) [PMID 32814053]; HSPB1 (IntAct) [PMID 32814053]; HTRA2 (IntAct) [PMID 32814053]; HTT (IntAct) [PMID 32814053]; KIF1B (IntAct) [PMID 32814053]; KLF11 (IntAct) [PMID 32814053]; LAMP2 (IntAct) [PMID 32814053]; NUP58 (IntAct) [PMID 32814053]; PRPF40A (IntAct) [PMID 32814053]; PRPH (IntAct) [PMID 32814053]; PRPS1 (IntAct) [PMID 32814053]; RAN (IntAct) [PMID 32814053]; RIGI (BioGRID) [PMID 32513696]; STN1 (IntAct/DIP/BioGRID) [PMID 19854130, 22763445, 26186194, 28514442, 32296183, 33961781]; TPR (BioGRID) [PMID 33961781]; UBQLN1 (IntAct) [PMID 32814053]; YTHDC2 (BioGRID) [PMID 33961781].
TEN1 is in a complex with CTC1 (IntAct/CORUM) [PMID 14681455, 19854130]; STN1 (IntAct/CORUM) [PMID 14681455, 19854130].